microRNA: cfa-miR-30c
Species: Canis lupus familiaris
Database: miRDB v6.0
Method: targets predicted by MirTarget, scored from 50 to 100; a score above 80 is most likely real

Predicted targets, score 80 to 90 (184):
ACTR1A, ADAMTS6, ALG10, ANO4, ARID4A, ARL6IP5, ASCC3, ATAD5, ATG5, ATOSA, ATP6V0D1, AZIN1, BAHD1, CALU, CAPZA1, CARF, CCDC117, CCNT2, CELF3, CEP41, CERS5, CHIC1, CLOCK, CNOT9, CSNK1A1,
CUL2, DBF4, DCTN4, DCUN1D3, DDIT4, DENND2A, DGKE, DLGAP4, DNAJC13, DYNLT3, EDA, EDEM3, EIF3A, ELAVL4, ELL2, ELOVL6, EPB41L3, ERG, EVA1C, FAM13C, FAM237A, FBXO32, FBXO42, FOXB1, FRMD6,
GABRB1, GCNT3, GFPT2, GLDC, GNAI2, GOLGA1, GPATCH2L, GRAMD2A, GRIN2A, GSKIP, GTF2H3, HACE1, HIC2, HIVEP1, HNRNPA2B1, HNRNPUL2, ICA1L, IDH1, INTS12, ITFG1, JDP2, JOSD1, LARGE1, LARP4, LNPK,
LOC106559928, LOC490346, LOX, LPGAT1, LPP, LRP6, MAB21L1, MACROH2A1, MAN1A2, MBNL3, MED28, MIER2, MIMS2, MLLT3, MTMR9, MTTP, NAALADL2, NAGPA, NAP1L5, NEDD4, NEFL, NFAT5, NHLH2, NKTR, NR4A2,
OTULIN, P4HA3, PAAF1, PANK3, PAPOLB, PGM3, PHLDB2, PHTF2, PIGA, PIWIL1, PLAGL2, PLPPR4, PON2, PPP1R1C, PPP1R2, PPP4R4, PRLR, PRPF40A, PTGDR, PTPDC1, PTPN2, RAB38, RAB4B, RAPGEF2, RASD1,
RBFOX1, RHEBL1, RNMT, RP1, RRAD, RRAS2, RUBCNL, SACS, SAMD4A, SAMD8, SAMHD1, SAMTOR, SCN1A, SGCB, SIX4, SLC35A5, SLC35D3, SLC38A7, SLC46A3, SNX16, SNX18, SPMAP2, SREK1IP1, SRSF10, SRSF12,
STAC, STAG2, STK17B, STK32B, STK35, TAOK1, TASP1, TENT5A, TEX55, TIPIN, TLL2, TMEM121, TMEM170B, TMEM87A, TOGARAM1, TRPS1, TUT7, UBE2I, UNC5C, VAT1, VAT1L, VIP, WASHC4, WDR82, XPR1,
YPEL2, ZBTB11, ZFAND5, ZMAT1, ZNF287, ZNF507, ZNF529, ZNF567, ZNF706

Predicted targets, score 90 to 100 (130):
ABCD2, ABL1, ADAM19, ADO, ANKHD1, ANKRA2, ANKRD17, B3GNT5, BDP1, BNC1, BRD1, BRWD3, CAMK2D, CAPN7, CCDC43, CCDC6, CCPG1, CHD7, CHL1, COL13A1, COQ3, CPNE8, CSNK1G1, CTH, DESI2,
DLGAP2, DLL4, DSC2, EED, EML4, EPG5, ERLIN1, EXTL2, FAM13A, FAM199X, FAM91A1, FAP, FBXO45, FNDC3A, GABRG1, GIGYF2, JPH4, KDM3A, KLF10, KLHL28, LGI1, LMBR1, LMBR1L, LMLN, LOC102152620,
LOC480600, LOC480667, LOC608881, LOC610206, LRRC8D, LRRK2, LYN, MAP6, MIER3, MKRN3, NAA25, NAPG, NCAM1, NECAP1, OSBPL8, OTUD6B, OXR1, P4HA2, PDE7A, PER2, PGM1, PHACTR2, PICALM, PIK3CD, PIP4K2A,
PIP4K2B, PLEKHM3, PPARGC1B, PPID, PPP3R1, PRDM1, PSD3, PTP4A1, PTPN4, R3HDM1, RAD23B, RAPGEF4, RARG, RFX7, SACK1F, SCARA5, SCN2A, SEC22C, SEC23A, SEC24A, SEMA3A, SEPTIN6, SGO2, SH2B3, SH3PXD2A,
SH3RF1, SHOC2, SLC12A6, SLC38A2, SPART, SPAST, SRSF7, STOX2, STX2, STXBP5, SUGCT, TAF4B, TBC1D15, TENT2, TP53INP1, TTLL7, TWF1, UBE2V2, USP37, USP48, WDR7, XPO1, YOD1, YTHDF3, ZBTB18,
ZBTB39, ZBTB41, ZNF382, ZNF608, ZNRF1

Transcript models since retired from RefSeq, score 80 or more (548):
XM_014111340 XM_014110718 XM_005620507 XM_014117783 XM_005639937 XM_014109308 XM_536302 XM_005622602 XM_014106537 XM_005619502 XM_005625691 XM_003435112 XM_014121361 XM_005641706 XM_014121638 XM_014109805 XM_005619498 XM_005617488 XM_005638833 XM_535424 XM_005634649 XM_014115563 XM_014120447 XM_014119572 XM_005623743
XM_005631015 XM_014106710 XM_014115556 XM_014109795 XM_536243 XM_014117708 XM_005638426 XM_005623360 XM_005626512 XM_005638431 XM_014115457 XM_014109314 XM_540138 XM_005615963 XM_005631027 XM_005639759 XM_548891 XM_005637071 XM_014117997 XM_005629619 XM_014121630 XM_003433555 XM_005635857 XM_005634919 XM_014117069
XM_014110717 XM_014109142 XM_014109484 XM_005626558 XM_014110846 XM_005619481 XM_014114803 XM_549199 XM_005621403 XM_014115029 XM_014107392 XM_014111018 XM_539446 XM_005635835 XM_536680 XM_005628594 XM_014110850 XM_014111022 XM_005629216 XM_014117782 XM_005617484 XM_014115501 XM_843366 XM_005630004 XM_014119628
XM_014110707 XM_014106711 XM_014117248 XM_005617404 XM_014120859 XM_005635925 XM_014119576 XM_005635858 XM_005619320 XM_005629168 XM_005638423 XM_005630214 XM_014112250 XM_014110864 XM_005631906 XM_005641708 XM_005625694 XM_005640259 XM_845605 XM_005637954 XM_014120006 XM_005630995 XM_014119395 XM_014118812 XM_014119394
XM_014110201 XM_014119397 XM_014121627 XM_849201 XM_014109587 XM_005620893 XM_844815 XM_005631000 XM_014106793 XM_533554 XM_003640173 XM_005641781 XM_844953 XM_014110797 XM_014115488 XM_005631953 XM_014109442 XM_005617441 XM_003433927 XM_005638144 XM_014113082 XM_014117686 XM_014119630 XM_014106403 XM_014115520
XM_014121507 XM_005629876 XM_014114536 XM_014119734 XM_014110710 XM_546085 XM_005627842 XM_005622079 XM_005619500 XM_005638474 XM_014108547 XM_014113242 XM_005623396 XM_014111832 XM_014113185 XM_014106404 XM_005623794 XM_014121672 XM_014115512 XM_014106532 XM_014121634 XM_005619495 XM_005638434 XM_014119896 XM_005626462
XM_014117779 XM_014109586 XM_005628793 XM_005628591 XM_003431631 XM_003432014 XM_005623781 XM_014118961 XM_014108544 XM_005637930 XM_005640935 XM_014121624 XM_014114535 XM_014121631 XM_005632213 XM_014110369 XM_005621454 XM_014117560 XM_844605 XM_014121377 XM_014115560 XM_014118591 XM_014118910 XM_844506 XM_005640040
XM_005626557 XM_859342 XM_014118809 XM_014120569 XM_005638864 XM_014115557 XM_014119393 XM_005639819 XM_005629218 XM_014115514 XM_005634301 XM_014118015 XM_014115552 XM_005619492 XM_014117640 XM_005640258 XM_014120448 XM_014118592 XM_005626651 XM_005621399 XM_005629180 XM_860394 XM_005637955 XM_005615771 XM_014117780
XM_003432485 XM_014115554 XM_005619491 XM_005622059 XM_543825 XM_532635 XM_005625371 XM_014117781 XM_014121992 XM_014113175 XM_546764 XM_005631951 XM_014114988 XM_014108422 XM_014115676 XM_005618875 XM_014121636 XM_014115140 XM_014117566 XM_014108542 XM_014109202 XM_859395 XM_014110897 XM_014118266 XM_014115510
XM_014109588 XM_014110030 XM_014111710 XM_005638143 XM_005638835 XM_547467 XM_014115571 XM_014109529 XM_014117553 XM_005627676 XM_005629425 XM_014115503 XM_014115566 XM_014121632 XM_005638243 XM_014111596 XM_014109378 XM_536470 XM_014117117 XM_005620084 XM_005638432 XM_531751 XM_005637186 XM_014117561 XM_005615729
XM_005641019 XM_014118810 XM_014115569 XM_005615498 XM_014121674 XM_547497 XM_014121366 XM_014115137 XM_014108662 XM_014107427 XM_014115550 XM_005624160 XM_005639821 XM_005635021 XM_014119544 XM_005627673 XM_005619241 XM_014111759 XM_014113174 XM_005619496 XM_014110686 XM_005628593 XM_005615494 XM_014108545 XM_014121639
XM_014109441 XM_005634340 XM_014121362 XM_005630310 XM_005619480 XM_005623902 XM_014115568 XM_014117562 XM_014106530 XM_546269 XM_005623782 XM_005638142 XM_014112817 XM_532230 XM_014110688 XM_014115565 XM_014108546 XM_845041 XM_005623793 XM_005640038 XM_005620768 XM_014110689 XM_003435650 XM_014121364 XM_014117276
XM_014120858 XM_005640317 XM_014118126 XM_014120003 XM_014117784 XM_014110719 XM_014115523 XM_014115567 XM_005619494 XM_005636853 XM_850778 XM_005627674 XM_005639913 XM_849877 XM_014115511 XM_005631949 XM_014109030 XM_014115551 XM_014119617 XM_014111023 XM_014109250 XM_014118979 XM_014115138 XM_014119898 XM_014119631
XM_014109796 XM_014108673 XM_014106750 XM_014121564 XM_014114374 XM_014111179 XM_541002 XM_014115522 XM_005627008 XM_005625370 XM_005626139 XM_005626526 XM_014115572 XM_535940 XM_014110812 XM_005641707 XM_005630002 XM_014118960 XM_005636944 XM_005626654 XM_014110615 XM_014118127 XM_545551 XM_005620033 XM_014111124
XM_014108912 XM_005628414 XM_014115562 XM_005640105 XM_843419 XM_005634653 XM_014108913 XM_014117563 XM_005630996 XM_014111013 XM_005638834 XM_005640037 XM_014110802 XM_005619526 XM_536364 XM_005629387 XM_005619503 XM_014117564 XM_014120005 XM_014111168 XM_532221 XM_014117392 XM_014106534 XM_014115513 XM_014110816
XM_014110882 XM_014106867 XM_005638430 XM_005629957 XM_547055 XM_014108721 XM_014109582 XM_014121365 XM_014115573 XM_003639713 XM_014118014 XM_005639934 XM_014120446 XM_014121629 XM_014120449 XM_005628787 XM_005629215 XM_014113712 XM_005636781 XM_005628601 XM_005623774 XM_014119694 XM_014110011 XM_014116148 XM_005631952
XM_014110204 XM_005629169 XM_014106901 XM_014110716 XM_014119693 XM_005625693 XM_005629173 XM_005619493 XM_846157 XM_014119573 XM_014112915 XM_014106525 XM_005634339 XM_005625690 XM_005618655 XM_005627009 XM_003639531 XM_005618657 XM_005641018 XM_014114851 XM_014121584 XM_014121633 XM_005621734 XM_014121640 XM_014108724
XM_005631954 XM_005619447 XM_014121508 XM_005639818 XM_005615770 XM_014118252 XM_014106605 XM_848169 XM_005639820 XM_545643 XM_014120004 XM_005620767 XM_014109589 XM_005636806 XM_014110356 XM_014111123 XM_014107428 XM_005623784 XM_014119145 XM_014111016 XM_014115666 XM_005635927 XM_005641017 XM_014121637 XM_005621557
XM_014115558 XM_014110050 XM_014111010 XM_005623783 XM_014115487 XM_846336 XM_005639938 XM_005631761 XM_014114003 XM_847930 XM_014109444 XM_005620034 XM_005637882 XM_547086 XM_014110200 XM_005617470 XM_014118509 XM_014118142 XM_005620032 XM_014115570 XM_014110895 XM_547238 XM_014109415 XM_003433287 XM_014118122
XM_014115516 XM_005626699 XM_005622295 XM_005629385 XM_005621401 XM_005632215 XM_014121675 XM_005620083 XM_844167 XM_014110894 XM_014110896 XM_014110825 XM_014115559 XM_014115564 XM_014119400 XM_014113186 XM_014121426 XM_005621402 XM_005638250 XM_535503 XM_014119810 XM_005640722 XM_014121628 XM_014110709 XM_005623475
XM_005635182 XM_014110199 XM_014117277 XM_014114809 XM_005622874 XM_014106498 XM_005619549 XM_014118962 XM_005629217 XM_014118180 XM_545600 XM_014116074 XM_014115561 XM_005640340 XM_014110713 XM_005620508 XM_005619497 XM_014115139 XM_014119616 XM_014121625 XM_014109497 XM_005640189 XM_014118128 XM_848855 XM_542756
XM_014110708 XM_005635181 XM_005621404 XM_014108543 XM_014111017 XM_014109443 XM_014121360 XM_014121635 XM_005626698 XM_005635008 XM_014119396 XM_014108722 XM_014121673 XM_005623675 XM_014106538 XM_544861 XM_005615982 XM_014119990 XM_005636618 XM_005628602 XM_014115555 XM_005617247 XM_005619075
